Organism: Homo sapiens
Source: Enrichr library lncHUB lncRNA Co-Expression
Set type: genes whose expression correlates most with the named gene across public RNA-seq samples
Resource: https://amp.pharm.mssm.edu/lnchub/

Genes (100):
NDUFB2, HOXD8, TCP11X1, CRISP1, ZNF580, ZNF579, EMX1, ADGRF3, EYA4, TCEA2, PRR35, TSPAN33, EMX2, WNT4, UMOD, CFC1B, WFDC9, ESRRB, ABCC8, IFT22, GIPR, NKX2-2, DEFB127, SCNN1G, KIF12,
ZSCAN1, CRYBA2, TRAM1L1, RAP1GAP, FAM171A2, UXS1, TTR, SLC60A1, AIF1L, DEFB112, DNAJC11, MRPS6, SIM1, GAL3ST3, CYFIP2, VPS37D, PEBP1, SLC6A12, SOX12, CYS1, AQP2, SMIM5, ERO1B, KCNJ1, CALY,
BEX3, NAA38, THAP3, HSPA2, FDX2, CFC1, EGF, KLHL14, GPR148, KCNK16, ZNF599, PFKFB3, ISYNA1, DEFB129, GPR119, DUSP9, FAM131C, PDE1A, LYRM9, FZD2, AVPR2, HS6ST1, RNASE12, CLCNKA, CASR,
SLC14A2, CDH16, RANBP3L, PTGER1, LHX1, SELENOV, AKR1B1, EMC10, PCDHB1, WNT9B, TMEM72, CACNA1A, NUAK2, PPP1R1A, ZNF467, OVCH2, KCNA5, CLDN19, SLC12A1, AGBL5, SPINT3, PCSK1N, SIAH3, FXYD4, FXYD6-FXYD2

Gene set: LINC01976
